# nucleoside diphosphate phosphatase activity

Organism: Macaca mulatta
Source: Gene Ontology annotations
Aspect: molecular function
Evidence codes: IEA electronic annotation

Catalysis of the reaction: a nucleoside diphosphate + H2O = a nucleoside monophosphate + phosphate.

Genes annotated directly: enables, IEA (11):
CANT1 ENTPD2 ENTPD3 ENTPD4 ENTPD5 ENTPD6 ENTPD8 FAM161B NUDT18 NUDT5 PYGB

Further genes annotated to more specific terms (7):
- ALPL (alkaline phosphatase, biomineralization associated)
- ENTPD1 (ectonucleoside triphosphate diphosphohydrolase 1)
- ENTPD7 (ectonucleoside triphosphate diphosphohydrolase 7)
- NUDT15 (nudix hydrolase 15)
- NUDT16 (nudix hydrolase 16)
- PGP (phosphoglycolate phosphatase)
- SLC25A42 (solute carrier family 25 member 42)

Identifier: GO:0017110
Synonyms: nucleoside diphosphatase activity; nucleoside-diphosphatase activity
Parent terms: is a pyrophosphatase activity
Child terms with annotated genes: GDP phosphatase activity (11); CDP phosphatase activity (5); ADP phosphatase activity (8); 8-oxo-dGDP phosphatase activity (3); 8-oxo-GDP phosphatase activity (1); 8-hydroxy-dADP phosphatase activity (1); UDP phosphatase activity (11); dIDP phosphatase activity (1); IDP phosphatase activity (6)
